GO term: peptidyl-tRNA hydrolase activity
Species: Candida tropicalis MYA-3404
Database: Gene Ontology annotations
Description: Catalysis of the reaction: an N-acyl-L-alpha-aminoacyl-tRNA + H2O = an N-acyl-L-amino acid + a tRNA + H+.
Identifier: GO:0004045
Synonyms: aminoacyl-tRNA hydrolase reaction
Parent terms: is a carboxylic ester hydrolase activity; is a catalytic activity, acting on a tRNA
Aspect: molecular function
Evidence codes: IEA electronic annotation

Genes annotated directly (3):
- CTRG_00933 (aminoacyl-tRNA hydrolase): enables, IEA
- CTRG_01282 (uncharacterized protein): enables, IEA
- CTRG_03234 (aminoacyl-tRNA hydrolase): enables, IEA
